Organism: Homo sapiens
Source: Harmonizome dataset TargetScan Predicted Conserved microRNA Targets
Set type: microRNA
Association: target gene-microRNA associations predicted using conserved miRNA seed sequences
Measurement: association by computational motif search

Genes (110):
- VTCN1 (V-set domain containing T cell activation inhibitor 1)
- USP30 (ubiquitin specific peptidase 30)
- COQ10B (coenzyme Q10B)
- AHCYL2 (adenosylhomocysteinase like 2)
- KCTD4 (potassium channel tetramerization domain containing 4)
- COPS2 (COP9 signalosome subunit 2)
- HNRNPUL1 (heterogeneous nuclear ribonucleoprotein U like 1)
- ANAPC16 (anaphase promoting complex subunit 16)
- ZNF24 (zinc finger protein 24)
- FGF9 (fibroblast growth factor 9)
- SH3BGRL3 (SH3 domain binding glutamate rich protein like 3)
- FNDC3A (fibronectin type III domain containing 3A)
- GPM6B (glycoprotein M6B)
- RND2 (Rho family GTPase 2)
- ZBTB24 (zinc finger and BTB domain containing 24)
- FOXC1 (forkhead box C1)
- MYBBP1A (MYB binding protein 1a)
- GPHN (gephyrin)
- ABCA12 (ATP binding cassette subfamily A member 12)
- NUFIP2 (nuclear FMR1 interacting protein 2)
- TRAPPC3 (trafficking protein particle complex subunit 3)
- SRGAP1 (SLIT-ROBO Rho GTPase activating protein 1)
- LRRFIP1 (LRR binding FLII interacting protein 1)
- TGFBR3 (transforming growth factor beta receptor 3)
- STK24 (serine/threonine kinase 24)
- DOT1L (DOT1 like histone lysine methyltransferase)
- ZNF25 (zinc finger protein 25)
- KCNJ13 (potassium inwardly rectifying channel subfamily J member 13)
- SPIN1 (spindlin 1)
- GDPD4 (glycerophosphodiester phosphodiesterase domain containing 4)
- ACOT11 (acyl-CoA thioesterase 11)
- G3BP2 (G3BP stress granule assembly factor 2)
- CGGBP1 (CGG triplet repeat binding protein 1)
- ANTXR1 (ANTXR cell adhesion molecule 1)
- ARIH2 (ariadne RBR E3 ubiquitin protein ligase 2)
- ANKRD10 (ankyrin repeat domain 10)
- TMED7 (transmembrane p24 trafficking protein 7)
- KIAA0825 (KIAA0825)
- LIN7A (lin-7 cell polarity scaffold A)
- ABCE1 (ATP binding cassette subfamily E member 1)
- NYX (nyctalopin)
- OPCML (opioid binding protein/cell adhesion molecule like)
- YWHAZ (tyrosine 3-monooxygenase/tryptophan 5-monooxygenase activation protein zeta)
- TMOD1 (tropomodulin 1)
- NRARP (NOTCH regulated ankyrin repeat protein)
- BAIAP2 (BAR/IMD domain containing adaptor protein 2)
- MEF2C (myocyte enhancer factor 2C)
- BDNF (brain derived neurotrophic factor)
- MDFIC (MyoD family inhibitor domain containing)
- EIF5A2 (eukaryotic translation initiation factor 5A2)
- CCDC85C (coiled-coil domain containing 85C)
- PPP1R3D (protein phosphatase 1 regulatory subunit 3D)
- PKP2 (plakophilin 2)
- PITPNA (phosphatidylinositol transfer protein alpha)
- IGF2BP3 (insulin like growth factor 2 mRNA binding protein 3)
- KLF12 (KLF transcription factor 12)
- PHC3 (polyhomeotic homolog 3)
- GPR85 (G protein-coupled receptor 85)
- SZRD1 (SUZ RNA binding domain containing 1)
- IER3 (immediate early response 3)
- ZFX (zinc finger protein X-linked)
- KDM6A (lysine demethylase 6A)
- IGFBP5 (insulin like growth factor binding protein 5)
- NAPB (NSF attachment protein beta)
- CUL5 (cullin 5)
- ARHGAP23 (Rho GTPase activating protein 23)
- PIK3R1 (phosphoinositide-3-kinase regulatory subunit 1)
- FLI1 (Fli-1 proto-oncogene, ETS transcription factor)
- WWC3 (WWC family member 3)
- UBE2W (ubiquitin conjugating enzyme E2 W)
- FBXW7 (F-box and WD repeat domain containing 7)
- CDIN1 (CDAN1 interacting nuclease 1)
- PHF20L1 (PHD finger protein 20 like 1)
- FOXQ1 (forkhead box Q1)
- VEZF1 (vascular endothelial zinc finger 1)
- GMEB1 (glucocorticoid modulatory element binding protein 1)
- QTRT2 (queuine tRNA-ribosyltransferase accessory subunit 2)
- ADAM12 (ADAM metallopeptidase domain 12)
- SCAMP5 (secretory carrier membrane protein 5)
- RAD23B (RAD23 nucleotide excision repair protein B)
- LNPK (lunapark, ER junction formation factor)
- GTF2H5 (general transcription factor IIH subunit 5)
- COG5 (component of oligomeric golgi complex 5)
- ZBTB44 (zinc finger and BTB domain containing 44)
- E2F3 (E2F transcription factor 3)
- FBXO40 (F-box protein 40)
- SMG1 (SMG1 nonsense mediated mRNA decay associated PI3K related kinase)
- ARFIP2 (ARF interacting protein 2)
- BTG1 (BTG anti-proliferation factor 1)
- PCYOX1 (prenylcysteine oxidase 1)
- AHI1 (Abelson helper integration site 1)
- CNOT6L (CCR4-NOT transcription complex subunit 6 like)
- DTX1 (deltex E3 ubiquitin ligase 1)
- SSPN (sarcospan)
- SLC30A6 (solute carrier family 30 member 6)
- ITGA10 (integrin subunit alpha 10)
- ZC3H12C (zinc finger CCCH-type containing 12C)
- KPNA3 (karyopherin subunit alpha 3)
- RSBN1 (round spermatid basic protein 1)
- PDK3 (pyruvate dehydrogenase kinase 3)
- ENOSF1 (enolase superfamily member 1)
- MBNL3 (muscleblind like splicing regulator 3)
- SRCIN1 (SRC kinase signaling inhibitor 1)
- SORD (sorbitol dehydrogenase)
- QKI (QKI, KH domain containing RNA binding)
- RBM12 (RNA binding motif protein 12)
- SMAD4 (SMAD family member 4)
- SLC30A8 (solute carrier family 30 member 8)
- MLEC (malectin)
- CSRNP3 (cysteine and serine rich nuclear protein 3)

Set: hsa-miR-4423-5p
Link: http://www.targetscan.org/cgi-bin/targetscan/vert_70/targetscan.cgi?mirg=hsa-miR-4423-5p
